primary cerebellar degeneration
Rattus norvegicus, Alliance of Genome Resources disease annotations

A heterogenous group of degenerative syndromes marked by progressive cerebellar dysfunction either in isolation or combined with other neurologic manifestations. Sporadic and inherited subtypes occur. Inheritance patterns include autosomal dominant, autosomal recessive, and X-linked.

Identifier: DOID:9277
Synonyms: corticostriatal spinal degeneration; corticostriatal-spinal degenerations; Early Onset Cerebellar Ataxia; Familial Spinocerebellar Degeneration; familial spinocerebellar degenerations; Hereditary Spinocerebellar Degeneration
Parent terms: is a neurodegenerative disease; is a cerebellar disease; is a spinal cord disease; is a Nervous System Heredodegenerative Disorders
Child terms with annotated genes: infantile cerebellar-retinal degeneration (1); neurodevelopmental disorder with cerebellar atrophy and motor dysfunction (1); cerebellar atrophy, developmental delay, and seizures (1); cerebellar atrophy with seizures and variable developmental delay (1); autosomal recessive spinocerebellar ataxia 2 (1); autosomal recessive spinocerebellar ataxia 19 (1); Galloway-Mowat syndrome (14); cerebellar atrophy, visual impairment, and psychomotor retardation (1); Friedreich ataxia (4); olivopontocerebellar atrophy (11); Spinocerebellar Ataxias (195)
Evidence codes: IEA electronic annotation

Associated genes (9):
- Atxn10 (ataxin 10): implicated via orthology, IEA based on ATXN10 (Hsa)
- Cacna1a (calcium voltage-gated channel subunit alpha1 A): marker via orthology, IEA based on CACNA1A (Hsa) | implicated via orthology, IEA based on CACNA1A (Hsa)
- Casp7 (caspase 7): implicated via orthology, IEA based on CASP7 (Hsa)
- Optn (optineurin): marker via orthology, IEA based on OPTN (Hsa)
- Pitrm1 (pitrilysin metallopeptidase 1): implicated via orthology, IEA based on CYM1 (Sce)
- Ppp2r2b (protein phosphatase 2, regulatory subunit B, beta): implicated via orthology, IEA based on PPP2R2B (Hsa)
- Prkcg (protein kinase C, gamma): implicated via orthology, IEA based on PRKCG (Hsa)
- Sil1 (SIL1 nucleotide exchange factor): implicated via orthology, IEA based on SIL1 (Hsa)
- Tbp (TATA box binding protein): implicated via orthology, IEA based on TBP (Hsa)

Further genes annotated to more specific terms (207):
Itpr2, Atxn3, Scyl1, Slc1a1, Nup107, Nop56, Tubb3, Eef2, Fgf14, Sptbn4, Hspa1a, Emc1, Msto1, Elovl5, Ufm1, Wdr73, Snx13, Ttpa, Bean1, Sptbn2, Hsc70-ps1, Pnpla6, Aco2, Trpc3, Vamp1,
Aars2, Tubb2b, Ano10, Stub1, Slc1a6, Bik, Tubb4a, Grm1, Fat2, Rubcn, Pum1, Prdx3, Rab3a, Tubb6, Pcna, Frmd4a, Atxn7l2, Pnkp, Skor2, Osgep, Kcnc3, Slc9a1, Uba5, Vps13d, Tdp2,
Chp1, Ctag2, Fxn, Il2, S100b, Agtr1b, Tubb1, Ankfy1, Slc1a3, Gfpt2, Zfhx2, Mars2, Tmem240, LOC120102456, Pdyn, Zfhx4, Ctag2l1, Nkx6-2, Bax-ps2, Tp53, Vwa3b, Samd9l2, mt-Nd1, Atm, Twnk,
Top1mt, Coq8b, Pik3r5, Itpr3, Rere, Pmpca, Kcnd3, Atg7, Tp53rka, Tbpl1, Pnpt1, Setx, Thap11, Polg2, Chp1l1, Atp8a2, Cacna2d2, Sptbn1, Hdac4, Becn1, Ppp2r2d, Atxn1, Ctag2l2, Hspa8-ps23, Slc1a4,
Dab1, Il6, Yrdc, Kcnma1, Hspa1b, Lage3, Atxn7l1, Ca8, Thg1l, Wdr81, Gdap2, Atg5, Slc1a5, Gon7, Snx25, Cacna1e, Tpp1, Brf1, Coq8a, Tardbp, Ift140, Slc1a7, Agtr1a, Itm2b, Tbpl2,
Nup133, Rnf216, Mme, Tubb5, Hspa8, Bax, Vldlr, Tubb4b, Mtpap, Camta1, Nptx1, Dnajc19, Cacna1b, Th, Ppp2r2c, Rfc1, Coa7, Tgm6, Gfpt1, Xrcc1, Vps13a, L2hgdh, Polg, Rnu12, Cacna1g,
Wwox, Ifng, Syne1, Snx14, Vps11, Elovl4, Vps41, Atn1, Atp2b3, Aars1, Tp53rkb, Rpgrip1l, Tuba4a, Wdr4, Atxn7, Hspa2, Mre11, Atxn1l, Ppp2r2a, Atxn2l, Atr, Tprkb, Dnmt1, Slc18a2, Tubb2a,
Cwf19l1, Aptx, Grid2, Gemin5, Cacnb4, Pnpla7, Bak1, Ccdc88c, Vps13c, Sptb, Polr3b, Sacs, Coq4, Ttbk2, Caprin1, Tdp1, Pld3, Hspa1l, Syt14, mt-Atp6, Atcay, Kars1, Samd9l, Itpr1, Tp73,
Afg3l2, Atxn2, Tp63, Kif1c, Zfhx3, Abcb7, Afg3l1
